Set: mRNA decay by 3' to 5' exoribonuclease
Species: Homo sapiens
Database: Harmonizome dataset Reactome Pathways
Link: http://www.reactome.org/PathwayBrowser/#/R-HSA-429958
Set type: pathway
Association: protein-pathway associations from curated pathways
Measurement: association by literature curation

Genes (11):
DCPS DIS3 EXOSC1 EXOSC2 EXOSC3 EXOSC4 EXOSC5 EXOSC6 EXOSC7 EXOSC8 EXOSC9
